hsa-miR-3158-5p
Homo sapiens, Harmonizome dataset TargetScan Predicted Conserved microRNA Targets

Link: http://www.targetscan.org/cgi-bin/targetscan/vert_70/targetscan.cgi?mirg=hsa-miR-3158-5p
Set type: microRNA
Association: target gene-microRNA associations predicted using conserved miRNA seed sequences
Measurement: association by computational motif search

Genes (443):
N4BP2L1, DST, USP9X, SETD3, GUCA1C, UGGT1, WNT1, RCOR1, SF1, SRSF7, ARPC2, ARHGAP20, UBE2B, RNF7, PCDHA8, TAL1, PCDHA2, GLUD1, PCDHA3, PCDHA1, PCDHA7, PCDHA5, PCDHA6, PCDHA4, RPL15,
PLPBP, PCDHA9, VPS52, GGA2, TP63, RP1L1, PCDHA13, PCDHA12, PCDHAC2, PCDHA10, MED13L, PCDHA11, PCDHAC1, SH3PXD2A, NEXMIF, AHCYL1, QTMAN, RAB24, CRKL, GCNT1, ENSA, RASSF10, FAF2, DPT, KBTBD6,
CAMK2B, SGK3, WDCP, NT5C2, C8orf44-SGK3, SLFN13, MAP1LC3A, AFF3, NAGS, EIF5B, SLC35D4, RNF43, HS3ST4, SLFN11, DFFA, SCAI, SRSF2, NIPBL, MAEA, C10orf105, DENND1B, TAB2, PACS2, MYORG, PTPN2,
SMCO3, TRIM21, DNER, ETF1, WDFY1, ZNF862, RPP14, RAB3B, ZFR, TDRKH, E2F7, CSNK1G1, LDB3, IP6K3, AMMECR1, AFF4, HABP2, CLSPN, PICALM, LTB4R, GALNT7, CARMIL3, SORBS3, SUB1, CSMD2,
FXR1, RNF144A, WASF3, RPGRIP1L, KHDC4, GPR85, CCDC134, MAPK7, FAM124A, IPO8, KLHL28, PSTPIP2, NRN1L, PDCD11, NCDN, VIM, CIT, TEAD1, KLHL3, RAP1GDS1, TMED7-TICAM2, SORBS1, GMNC, FIGN, SMURF1,
CALM1, FOXJ3, ARID2, DCLK1, TICAM2, TRIM71, GPX6, GALC, NCOA1, G3BP2, RCBTB1, PGRMC2, SUMO3, NUFIP2, NATD1, SERTAD2, CD164L2, MB21D2, THSD4, BTG1, BNC1, XK, CAMTA1, RPL22, FRYL,
NPTX1, GEMIN5, SYNCRIP, HDAC1, PAFAH1B2, WNK3, KHDRBS1, CTDSPL2, PALD1, ZNF365, CCDC184, GALNT1, KIF5C, ZNF566, BCL2L11, MN1, TOX2, FAM167A, PAPPA, SMG5, ADARB2, SMNDC1, RBMS3, QRSL1, EEF2K,
ATP1B2, GPAT4, GPX3, TBC1D24, CTTNBP2NL, TFCP2, ZFAND6, PODN, RNF111, WSB1, LRRFIP1, HACD2, FAM43B, SLC2A4, PGRMC1, MARK4, FAM219B, TMEM164, PPP1R16B, SOX10, PUM2, KCNE5, GPM6B, SHROOM4, SLC12A8,
PEA15, IL1RAPL1, SOX11, KLK5, DPYSL2, CEP43, VPS33A, ENC1, MOB1B, GRIA2, BTN2A2, RSKR, RERE, AARS1, SLC2A10, GPC6, AJUBA, IKZF2, RPL13A, DICER1, VAT1L, ADAT1, RAP1B, COL4A4, ILF3,
FAM13A, SHISA9, ANKRD17, COPS2, PDE7A, ICE1, TJP1, SYT11, RAPGEF1, IFNLR1, SOX4, UHRF1, SND1, MAP4, TRIM52, FIGNL2, MAGI1, GPR155, RAB11FIP2, CACNA1A, BCL6, NUCKS1, MAP1B, SMYD4, MTDH,
CNOT2, GLI3, C1orf122, RALGPS1, FZD4, MTUS2, MRGBP, CTNND1, RAB8B, TENT4A, RAI14, CDC42EP3, POLDIP2, PRDX6, NR2C2, KIF3B, ERLIN1, CLYBL, TMEM167A, CELF1, RACGAP1, AR, ARMCX6, SNX30, DGCR8,
PPP4R3A, MAP3K21, PELI2, STAT3, CAMK2N2, ETV1, NCBP3, MTUS1, TMEM250, CPEB4, MTCP1, RAB1A, CLTC, ADAMTS15, DMRTB1, DNAJC6, HLF, ATP8A2, ADAMTS5, CBL, PTCHD1, GLG1, BTN3A1, RABL3, ZNFX1,
HSPB7, E2F1, TOR1B, MAML3, PRRC2C, ATOH8, RPS6KB1, IGF2BP2, SRGAP3, ESRRA, SEMA5A, MYT1L, RAC2, AP3M2, ARHGAP28, YIPF3, FBXO41, EGLN1, AGFG2, ZNF687, MAFG, SAMD12, RREB1, PPM1H, RAB35,
RAB11FIP5, SP1, TRIOBP, OLFML2A, NFASC, KAT7, ERN1, ARF3, KMT2C, ERO1B, SCUBE3, CCNJL, LDLRAD4, ANKRD13C, RALGAPB, BRD2, ZSWIM5, ZNF275, DNASE1L2, TSPAN33, TPBG, AEBP2, CTDSP2, TTC7A, ATG13,
GATC, DGKE, FUT4, ARC, APPL1, CCDC6, TFAP2B, KPNA4, NKD1, CAMK2G, TNRC6B, SLC22A7, RAB11A, UNKL, ZC3H12B, ANKRD52, NHSL3, FNDC5, FAT3, FBXL18, RRP7A, RNF4, RC3H1, NRG2, AGO1,
DACT3, MMP24, PABPC1L2B, GPCPD1, SLITRK4, ELAVL3, RASL12, KCMF1, APH1A, ZBTB38, KCNH3, CALN1, LUZP1, ITPKC, HOXA11, GPR55, NAA40, TMEM229B, POU2F1, CANX, AKT2, TTBK1, C1orf115, TRIM25, RAP2B,
PGM3, SMCR8, SEPSECS, RLIM, HDAC4, CPLX2, CBX5, TNFSF15, SPRY4, SYT2, ZFAND5, MDM4, TTC9, IRF5, MKLN1, SF3B3, IL6R, ZNRF3, HAP1, ZDHHC3, CCDC85C, STK10, CYB561D1, PTGIS, LPP,
NAV1, ATAD2B, WNT5A, FUT9, H6PD, HSPA12A, ST7L, ILDR2, TUB, VPS53, NEURL1B, ZNF704, KIF1A, SRRM4, RNF41, MIEF1, IGF2BP1, ZBTB8A
